POU6F2 (POU class 6 homeobox 2)
Homo sapiens, TFLink, small- and large-scale evidence

Targets (1):
- CDKN2A (cyclin dependent kinase inhibitor 2A)
